# pyrroline-5-carboxylate reductase activity

Organism: Macaca mulatta
Source: Gene Ontology annotations
Aspect: molecular function
Evidence codes: IBA biological aspect of ancestor; IEA electronic annotation

Catalysis of the reaction: L-proline + NADP+ = 1-pyrroline-5-carboxylate + NADPH + H+.

Genes annotated directly (6):
- F6ZGT2: enables, IBA; IEA
- LOC697008 (pyrroline-5-carboxylate reductase 2 pseudogene): enables, IEA
- NOXRED1 (NADP dependent oxidoreductase domain containing 1): enables, IBA
- PYCR1 (pyrroline-5-carboxylate reductase 1): enables, IBA; IEA
- PYCR2 (pyrroline-5-carboxylate reductase 2): enables, IEA
- PYCR3 (pyrroline-5-carboxylate reductase 3): enables, IEA

Identifier: GO:0004735
Parent terms: is a oxidoreductase activity, acting on the CH-NH group of donors, NAD or NADP as acceptor
